# UNG

Organism: Homo sapiens
Source: Harmonizome dataset MSigDB Cancer Gene Co-expression Modules
Set type: co-expressed gene
Association: gene-gene associations by co-expression of genes across collections of microarray samples
Measurement: gene expression by microarray or RNA-seq

uracil-DNA glycosylase. This gene encodes one of several uracil-DNA glycosylases. One important function of uracil-DNA glycosylases is to prevent mutagenesis by eliminating uracil from DNA molecules by cleaving the N-glycosylic bond and initiating the base-excision repair (BER) pathway. Uracil bases occur from cytosine deamination or misincorporation of dUMP residues. Alternative promoter usage and splicing of this gene leads to two different isoforms: the mitochondrial UNG1 and the nuclear UNG2. The UNG2 term was used as a previous symbol for the CCNO gene (GeneID 10309), which has been confused with this gene, in the literature and some databases. [provided by RefSeq, Nov 2010] (NCBI Entrez Gene Database, 7374)

Genes (76):
AHSA1, AIMP2, ALG8, ATIC, ATP5MC3, ATP5PF, BANF1, BAZ1B, C1QBP, CCT2, CCT3, CCT5, CDC23, CDK4, COPS5, CYCS, DDX1, DOCK3, EIF3B, EIF4G1, FEN1, G3BP1, GSPT1, H2AZ1, HAT1,
HCCS, HDAC2, HNRNPA2B1, HNRNPA3, HNRNPAB, HNRNPU, HSPA9, HSPE1, ICE1, KARS1, KPNA2, MAGOH, MFAP1, MRPL19, MRPL3, MRPS18B, MSH2, MTHFD1, NAA10, NDUFAB1, NDUFS3, NHP2, NSDHL, NUDC, PCLAF,
PCNA, PDCD6, POLE3, POLR2I, POP5, PPM1G, PRMT1, PSMB2, PSMD7, RAD23B, RBM14, RFC4, RPA1, SEM1, SET, SNRPA1, SOD1, SRSF1, SSBP1, TMEM106C, TRIM28, TUFM, UNG, UTP18, VBP1,
VDAC1

Link: http://www.broadinstitute.org/gsea/msigdb/cards/MORF_UNG
